# cyclin-dependent protein serine/threonine kinase activator activity

Organism: Dictyostelium discoideum
Source: Gene Ontology annotations
Aspect: molecular function
Evidence codes: IBA biological aspect of ancestor; IEA electronic annotation

Binds to and increases the activity of a cyclin-dependent protein serine/threonine kinase.

Genes annotated directly (4):
- DDB_G0302588 (RanBP2-type zinc finger): enables, IEA; IBA
- cks1 (cyclin-dependent kinases regulatory subunit): enables, IBA
- cycK (hypothetical protein): enables, IBA
- DDB_G0275277 (hypothetical protein): enables, IEA

Identifier: GO:0061575
Parent terms: is a cyclin-dependent protein serine/threonine kinase regulator activity; is a protein serine/threonine kinase activator activity
